Organism: Canis lupus familiaris
Source: Gene Ontology annotations
Aspect: biological process
Evidence codes: IBA biological aspect of ancestor; IEA electronic annotation

Genes annotated directly (3):
- A0A8I3PYU7: involved in, IBA
- A0A8I3NXN9: involved in, IBA
- TMEM167A (transmembrane protein 167A): involved in, IBA

Genes annotated directly: involved in, IEA (17):
A0A8I3RYX2 ABCA1 ARFGAP3 CAVIN1 COPG1 COPG2 CRLF1 ERP29 FGG GSDMD HPS6 MTTP NFKBIZ PRF1 RAB27A RCN3 SNCG

Genes annotated directly: involved in, IBA; IEA (10):
A0A8I3QS10, GPLD1, MIA2, MIA3, MON1A, SVBP, TANGO2, TANGO6, TVP23A, TVP23B

Further genes annotated to more specific terms (16):
- NAGPA (N-acetylglucosamine-1-phosphodiester alpha-N-acetylglucosaminidase)
- CPLX3 (complexin 3)
- EDNRB (endothelin receptor type B)
- PTPRN (protein tyrosine phosphatase receptor type N)
- PRKACA (protein kinase cAMP-activated catalytic subunit alpha)
- RAB11FIP2 (RAB11 family interacting protein 2)
- HNF1B (HNF1 homeobox B)
- A0A8I3NW76
- HNF1A (HNF1 homeobox A)
- WLS
- A0A8I3NNM4
- PORCN (porcupine O-acyltransferase)
- VIP (vasoactive intestinal peptide)
- RAB3A (RAB3A, member RAS oncogene family)
- SLC30A8 (solute carrier family 30 member 8)
- MAFA (MAF bZIP transcription factor A)

GO term: protein secretion
The controlled release of proteins from a cell.
Identifier: GO:0009306
Parent terms: is a protein transport; is a secretion by cell; is a establishment of protein localization to extracellular region; is a protein localization to extracellular region
Child terms with annotated genes: renin secretion into blood stream (1); insulin secretion (11); secretion of lysosomal enzymes (1); Wnt protein secretion (2); prolactin secretion (1)
